# somitogenesis

Organism: Macaca mulatta
Source: Gene Ontology annotations
Aspect: biological process
Evidence codes: IBA biological aspect of ancestor; IEA electronic annotation; ISS sequence or structural similarity

The formation of mesodermal clusters that are arranged segmentally along the anterior posterior axis of an embryo.

Genes annotated directly (4):
- CRB2 (crumbs cell polarity complex component 2): involved in, IEA; ISS
- PPP2R3A (protein phosphatase 2 regulatory subunit B''alpha): involved in, IBA
- TBX18 (T-box transcription factor 18): involved in, IBA
- TBXT (T-box transcription factor T): involved in, IBA

Genes annotated directly: involved in, IEA (8):
DLL1, FOXC1, FOXB1, NKX3-1, TAF10, PLXNA2, FOXC2, SEMA3C

Further genes annotated to more specific terms (3):
- MESP2 (mesoderm posterior bHLH transcription factor 2)
- COBL (cordon-bleu WH2 repeat protein)
- MESP1 (mesoderm posterior bHLH transcription factor 1)

Identifier: GO:0001756
Synonyms: formation of mesodermal clusters
Parent terms: is a anterior/posterior pattern specification; is a segmentation; is a anatomical structure formation involved in morphogenesis; part of chordate embryonic development; part of somite development
Child terms with annotated genes: somite specification (1); somite rostral/caudal axis specification (2)
